Organism: Homo sapiens
Source: DisGeNET, all sources
Class: Neoplastic Process

Score 0.3 or more (1):
TBXT

Score 0.1 to 0.3 (7):
TSC1 TSC2 EGFR IFNG MN1 SMARCB1 TBX1

Score below 0.1, mostly text-mined (132):
MET AKT1 CDKN2A PDGFRB PIK3CA PIK3CB PIK3CD PIK3CG PTEN CD274 PARP1 BRAF MTOR KDR FSD1 FSD1L MIR140 MIR155 MIR222 ADA ACAN ALCAM AR BCL6 BRCA2
CASP9 CBR1 CD38 CDK4 LYST COL11A2 CSPG4 CTSK CUX1 DVL1 EIF4E EPHB2 ESR1 ETFA ETS2 EZH2 FCGR3A FCGR3B FGF2 FGFR1 FHIT FLT1 GFAP GLI1 GSK3B
HCLS1 HIF1A SLC29A2 HOXA10 HPGD IDH1 IGF1 IL2RB INSM1 KIT KRAS KRT8 KRT19 LGALS9 LIF SMAD3 MDM4 MGMT MKI67 MMP1 ABCC1 MSH3 MTNR1B MUC1 MYC
NBN NGF YBX1 NTRK1 PDGFRA PGR ABCB1 PLAU PTPA MAPK1 RDX CXCL12 SNAI2 SOX2 SOX9 SRY STAT3 STATH TCF3 TGFA TGFB1 TNF TNFRSF1B TP53 KHSRP
DLK1 TNFRSF10B FUBP1 TRIP13 PDPN KHDRBS1 FRS2 SMR3B PTP4A3 PSIP1 CHEK2 TBC1D9 SIGLEC7 SALL3 GDE1 ARID4B MEG3 CD276 TRIM11 HAVCR2 RNF144B MIR10A MIR125A MIR148A MIR193A
MIR31 MIR34A MIR455 MIR574 MIR608 CD24 MIR1237

Disease: Chordoma
UMLS: C0008487
